Organism: Rattus norvegicus
Source: Gene Ontology annotations
Aspect: biological process
Further genes annotated only to more specific terms: 956
Evidence codes: IEA electronic annotation

Genes annotated directly: involved in, IEA (9):
Gbp5, Gbp3, Fbxl2, Gbp2, Lacc1, Gbp6, Gbp1, Gbp4, Gbp7

GO term: regulation of defense response
Any process that modulates the frequency, rate or extent of a defense response.
Identifier: GO:0031347
Parent terms: is a regulation of response to stress
Regulates: regulates defense response
Child terms with annotated genes: regulation of antimicrobial humoral response (13); regulation of cellular defense response (2); negative regulation of defense response (318); positive regulation of defense response (505); regulation of innate immune response (530); regulation of defense response to virus (70); regulation of inflammatory response (460); regulation of defense response to fungus (5); regulation of defense response to bacterium (22); regulation of behavioral fear response (18)
